Relations of Homo sapiens CD24 in MSigDB transcription factor motif sets, through Pathway Commons

CD24 has its expression controlled by FOXO4; MEF2A; NR3C1.